Pathway: PKA-mediated phosphorylation of key metabolic factors
Species: Rattus norvegicus
Database: Reactome, Enrichment Map gene sets
Identifier: 10184537
Note: members projected from human orthologs

Genes (1):
- Mlxipl (MLX interacting protein-like)
